Organism: Homo sapiens
Source: Harmonizome
Disease- or phenotype-causing gene mutations for heritable human diseases or phenotypes curated from biomedical publications

## diamond-blackfan anemia 8
Genes: RPS7

## chromosome 6pter-p24 deletion syndrome
Genes: DEL6PTER

## deafness, autosomal dominant 7
Genes: LMX1A

## {asthma-related traits, susceptibility to, 6}
Genes: ASRT6

## long qt syndrome 2
Genes: KCNH2

## ciliary dyskinesia, primary, 26
Genes: CFAP298

## vitamin k-dependent clotting factors, combined deficiency of, 2
Genes: VKORC1

## {h. pylori infection, susceptibility to}
Genes: IFNGR1, PTPRZ1

## bare lymphocyte syndrome, type ii, complementation group d
Genes: RFXAP

## {opioid dependence, susceptibility to}
Genes: ME2

## {myocardial infarction, decreased susceptibility to}
Genes: F7

## stuttering, familial persistent, 1
Genes: AP4E1

## cortical dysplasia-focal epilepsy syndrome
Genes: CNTNAP2

## hypoparathyroidism, x-linked
Genes: HPT

## {long qt syndrome 1, acquired, susceptibility to}
Genes: KCNQ1

## basal ganglia calcification, idiopathic, 5
Genes: PDGFB

## {age-related maculopathy, susceptibility to}
Genes: PLEKHA1

## ovarian cancer, somatic,
Genes: ERBB2

## {rheumatoid arthritis, progression of}
Genes: IL10

## homocysteine plasma level
Genes: NNMT

## tooth agenesis, selective, x-linked 1
Genes: EDA

## spastic paraplegia 55, autosomal recessive
Genes: MTRFR

## heterotaxy, visceral, 4, autosomal
Genes: ACVR2B

## {dengue fever, protection against}
Genes: CD209

## polyposis, juvenile intestinal
Genes: BMPR1A, SMAD4

## charcot-marie-tooth disease, type 4b1
Charcot-Marie-Tooth disease, type 4B1 (CMT4B1) is a severe early-onset demyelinating CMT peripheral sensorimotor polyneuropathy. (Orphanet Rare Disease Ontology, Orphanet_99955)
Genes: MTMR2

## cardiac conduction defect, nonspecific
Genes: SCN1B

## deafness, autosomal recessive 35
Genes: ESRRB

## cone-rod dystrophy 18
Genes: RAB28

## pituitary adenoma, growth hormone-secreting
Genes: AIP


Collection: OMIM Gene-Disease Associations
